Organism: Homo sapiens
Source: CellMarker 2.0
Tissue: Brain
Condition: Glioblastoma

Marker genes (3):
- MHCII: experiment (PMID 32764562)
- PTPRC (protein tyrosine phosphatase receptor type C): reported as CD45; experiment (PMID 32764562)
- ITGAX (integrin subunit alpha X): experiment (PMID 32764562)

Cell type: Dendritic cell, Brain, Glioblastoma
Cell Ontology: CL:0000451
Papers: Immune phenotyping of diverse syngeneic murine brain tumors identifies immunologically distinct types. Nature communications 2020 (PMID 32764562)
